High Level of Homocystine Effects (Methylation Cycle)
Homo sapiens, Enrichr library Elsevier Pathway Collection

Set type: genes taking part in a curated pathway
Resource: http://www.transgene.ru/disease-pathways/

Genes (23):
AMT, BAG3, CBS, CD320, CTH, DHFR, ELN, FBN1, FOLR1, FOLR2, GLRX, GNMT, HSF1, LMBRD1, MAPT, MTHFD1, MTHFR, MTR, MTRR, SHMT1, SLC19A1, SLC46A1, TYMS
